Gene set: G74430RZ
Species: Homo sapiens
Database: Harmonizome dataset GlyGen Glycosylated Proteins
Link: https://glygen.org/glycan/G74430RZ
Set type: glycan
Association: protein-ligand (chemical) associations curated from protein association studies
Measurement: association by literature curation

Genes (42):
TMED9 ELL2 ATRN F3 ASPN COL6A2 SPARC IGHG4 BGN IGHG2 PIGR CALU SOSTDC1 FN1 THBS1 IGHG1 OLFML3 JCHAIN LTF ACE2 RCAN1 PLXNB2 COL12A1 LAMP2 GLG1
GGH HP LAMP1 SERPINH1 PIP CSN1S1 PRCP AZGP1 RCAN3 POSTN TG KIAA0232 UMOD LAMA4 CELA3B LUM CLU
